Pathway: codeine and morphine pharmacodynamics pathway
Species: Homo sapiens
Database: Rat Genome Database Pathway Ontology annotations
Description: The pathway of codeine/morphine-target interaction and of the biochemical or physiological responses to drug. The drugs are potential ligands for the mu-opioid receptor, a class of opioid receptor. Opioid receptors are G-protein coupled receptors (GPCR) activated by endogenous and also exogenous opioids. Genetic variations can cause differences in the response of the organism to the drug.
Identifier: PW:0001246
Parent terms: is a codeine and morphine drug pathway
Evidence codes: EXP inferred from experiment

Genes annotated directly: EXP from SMPDB (48):
- SDF2L1 (stromal cell derived factor 2 like 1)
- UGT2B4 (UDP glucuronosyltransferase family 2 member B4)
- KCNIP2 (potassium voltage-gated channel interacting protein 2)
- PDIA6 (protein disulfide isomerase family A member 6)
- ATP1B3 (ATPase Na+/K+ transporting subunit beta 3)
- POMC (proopiomelanocortin)
- UGT1A1 (UDP glucuronosyltransferase family 1 member A1)
- HTR1A (5-hydroxytryptamine receptor 1A)
- UGT2B15 (UDP glucuronosyltransferase family 2 member B15)
- ATP1B4 (ATPase Na+/K+ transporting family member beta 4)
- ERP29 (endoplasmic reticulum protein 29)
- DRD1 (dopamine receptor D1)
- ATP1B2 (ATPase Na+/K+ transporting subunit beta 2)
- GRIN3A (glutamate ionotropic receptor NMDA type subunit 3A)
- SCN1B (sodium voltage-gated channel beta subunit 1)
- DNAJB11 (DnaJ heat shock protein family (Hsp40) member B11)
- SLC6A4 (solute carrier family 6 member 4)
- PDIA4 (protein disulfide isomerase family A member 4)
- CACNA2D2 (calcium voltage-gated channel auxiliary subunit alpha2delta 2)
- CHRNB2 (cholinergic receptor nicotinic beta 2 subunit)
- ATP1A3 (ATPase Na+/K+ transporting subunit alpha 3)
- GRIN1 (glutamate ionotropic receptor NMDA type subunit 1)
- SCN10A (sodium voltage-gated channel alpha subunit 10)
- ATP1A4 (ATPase Na+/K+ transporting subunit alpha 4)
- CHRNA4 (cholinergic receptor nicotinic alpha 4 subunit)
- UGT1A3 (UDP glucuronosyltransferase family 1 member A3)
- KCND2 (potassium voltage-gated channel subfamily D member 2)
- CYP2D6 (cytochrome P450 family 2 subfamily D member 6 (gene/pseudogene))
- FXYD2 (FXYD domain containing ion transport regulator 2)
- ATP1A1 (ATPase Na+/K+ transporting subunit alpha 1)
- HSPA5 (heat shock protein family A (Hsp70) member 5)
- SLC6A2 (solute carrier family 6 member 2)
- HSP90B1 (heat shock protein 90 beta family member 1)
- GRIN2A (glutamate ionotropic receptor NMDA type subunit 2A)
- HYOU1 (hypoxia up-regulated 1)
- PPIB (peptidylprolyl isomerase B)
- SLC6A3 (solute carrier family 6 member 3)
- ATP1A2 (ATPase Na+/K+ transporting subunit alpha 2)
- OPRM1 (opioid receptor mu 1)
- UGT1A8 (UDP glucuronosyltransferase family 1 member A8)
- CYP3A4 (cytochrome P450 family 3 subfamily A member 4)
- PDIA2 (protein disulfide isomerase family A member 2)
- CACNB1 (calcium voltage-gated channel auxiliary subunit beta 1)
- ADRA1A (adrenoceptor alpha 1A)
- UGT2B7 (UDP glucuronosyltransferase family 2 member B7)
- PCSK2 (proprotein convertase subtilisin/kexin type 2)
- CACNA1A (calcium voltage-gated channel subunit alpha1 A)
- ATP1B1 (ATPase Na+/K+ transporting subunit beta 1)
